Dux (double homeobox)
Mus musculus, TFLink, small- and large-scale evidence

Targets (2530):
Rabgap1l, Frem2, Abca12, Tsen34, Nudcd2, Gsta5, Zmynd11, Tex261, Fgf15, Qtman, Atp6v1g3, Wscd2, Itga6, Lef1, Ssxb15, Tsg101, Mmp27, Kpna1, Usp17lc, Aurkb, Zfp1004, Lztr1, Il7r, Plin3, Gstcd,
Ly6g2, Fcrl1, Fancl, Mecp2, Osr2, Zscan4c, Per1, Mtnd2, Duxf4, Ddx39a, Dnaja3, Zfyve1, Canx, Gm3086, Ism1, Fkbp4, Btf3l4, Calu, Plod2, Arhgap44, Cyp2b10, Tysnd1, Luc7l2, Slc39a2, Hnrnpf,
Ubap1, Tmem33, Anapc5, Resf1, Cdkn1a, Tbp, Slc25a12, Tectb, Zfp106, Cyb5r4, Or13a1, Csrp1, Pds5a, Emc2, Cthrc1, Ptpn22, Cul1, Togaram2, Vwa3b, Or51i2, Dtd2, Bysl, 1810049J17Rik, Xpr1, Or4c104,
Armc9, Sir2l1, Aldh18a1, Ugt2b38, Gm28360, Prdm2, Nhsl2, Ndufs1, Arhgef25, Hsp90b1, Alkbh5, Zfp27, Megf11, Kcna5, Fam110a, Ivns1abp, Zdbf2, Tmbim6, Pygo2, Rbm12b2, Elobl, Hikeshi, Zfp992, Syna, Lrp2bp,
Dnaja1, Clic1, Srp68, Luc7l3, Gdf9, Eepd1, Bnip5, Arid1a, Fnbp4, Tmem278, Agtpbp1, Tmprss7, Serpini2, Exoc5, Zfp930, Adam22, Nfkb1, Sema4a, Gm15446, Avpi1, Rnf40, Apool, Adamts10, Sri, Ssmem1,
Ctsq, Arhgap27, Ino80e, Cep295, Ocrl, Npr1, Insig2, H2ac23, Mup20, Asb11, Ywhaz, Myo1a, Gtf3a, Crisp4, Stip1, Or8k17, Arsk, Fam133b, Gm21915, Xrcc5, Or5b106, Rab14, Zfand6, Ecpas, Abcb4,
Prkg2, Mterf3, Gask1b, Tcp11l1, Myo5b, Pramel17, Actl6a, Pet100, Pex7, Akr1d1, Zic4, Eya3, Denr, Rb1cc1, Tapt1, Rnf212, Tfpt, H2ac22, Mgrn1, M6pr, Scyl2, Cbx5, Pcgf1, Tas2r140, BC025920,
Asns, Midn, Ppp1r9a, Tmem94, Gm10719, Dlg1, Eloa, Smad4, Zfp382, Slc26a3, Pef1, Pgghg, Zfp804b, Dlgap2, Banf2, Endou, Arid4a, Apc, Pdzk1, Kctd2, Hat1, Arhgef18, Whrn, Utp14a, Cpa2,
Rfpl4b, Dmd, Or10j27, Prdm1, Myo10, Sstr1, Tsga10, Ssxb14, Sult1e1, Tcstv1a, Tlr5, Clec5a, Jrk, Grk6, Cks2, Lgals1, Emp3, Hddc3, Ano4, Pacsin2, Abcb5, Frmd4a, Fnbp1, Papola, Svbp,
Trim2, Dgki, Unc79, Tfeb, Sdc4, Med22, Or4f4b, Bad, Eif5a, Cacna1b, Fryl, Psph, Stk38, Tra2b, Marchf6, Xpnpep3, Ext2, Actl6b, Tbrg4, Rbm5, Actr3, Supt20, Mboat7, Dcaf15, Aknad1,
Pmpcb, Fkbp9, Zfp1006, Prr23a4, Vars1, Chid1, Rbm41, Sycp2, Cpsf3, Ckap5, Rbm39, Glce, Zfp455, Nr5a2, Gstm4, Polr1d, Ms4a8a, Gtpbp1, Cip2a, Dctpp1, Papolg, Cdh20, Gm12790, Fam117b, Usp42,
Ifi27l2b, Syne2, Heatr5a, Tns3, Glrb, Prl7a1, Xpnpep1, Rab2b, Fkbp8, Rimbp2, Sbno2, Ube2d2b, Ssxb5, Tulp2, Terb2, Zfp169, Gsap, Psmc3ip, Ephx4, 6820408C15Rik, Gm21972, Pcdha6, Lpcat1, Tmc8, Ugt2a3,
Tbc1d9b, Rpl10a, Mib1, Gale, Anapc1, Larp4b, Ppig, Mr1, Luzp1, Magohb, Xrcc1, Fus, Zfp74, Mcpt1, Epc2, Cirbp, Impa1, Hsp90aa1, Mllt10, Pih1d2, Eya2, Zfp692, Rfx7, Asphd2, Shisa5,
Tigar, Tas2r134, Ctsf, Phtf2, Hspd1, Trpm3, Cntrl, Tipin, Shc4, Tbc1d10a, Chuk, Or52b4i, Rabgef1, Ift20, Cnn3, Bcam, Klf9, Prpf4b, Asph, Cldn14, Kank1, Nckap1, Tanc2, Atoh8, Smad5,
Gm16223, Ccdc28b, 4921508M14Rik, Pomgnt1, Pnpla8, Dnal1, Thsd4, Msantd5f9, Arhgap10, Med19, Brca2, Cts3, Ptprr, Ppid, Mcts1, Krt88, Nf2, Serpina1f, H2-Aa, Ahsa1, Myef2, Kifc3, Dhx35, Mptx1, Cfap74,
Pkdcc, Phox2b, Rbm43, St6galnac3, Eftud2, Mapkbp1, Cnot2, Esp16, Cep128, Slc2a2, Stxbp4, Tmprss3, Trbv16, Krt84, Stil, Uhrf2, Armc6, Nhlrc3, Nkain2, Chd2, Ppic, Mgat3, Ankrd7, Ccr5, Gm29609,
Ccdc102a, Smc2, C3, Necap2, Plekha4, Mpnd, Snx29, Myo18a, Wdr11, Opa3, Sbno1, Dnaaf3, Ptprm, Atp5f1b, Knl1, Pak4, Gapvd1, Rap2a, Puf60, Plppr4, Gm21836, Stc2, Dennd10, Ssh1, Or4b1d,
Atp6v1g1, Ptpn18, Gm21738, Itgav, Acox2, Mvk, D7Ertd443e, Tsc22d1, Acad9, Ylpm1, Pnn, Dcaf6, Xylt2, Tab3, Wfdc3, Abcb1a, Rwdd4a, Ccdc91, Whr1, Kcne3, Trappc2, Wdr77, Tle2, Zeb2, Col4a4,
Tox4, Chil3, 2610042L04Rik, Vipas39, Csrnp3, Taar4, Synrg, Ddx20, Ppp2r2d, Efcab5, Crebzf, Rnpc3, Pltp, Mndal, Cd180, Or2j6, Pdlim3, Pik3r1, Tbc1d1, Sox4, Slmap, Slc16a11, Mccc1, Myrip, Micos10,
Ttc9, Arhgap17, Bola3, Reep6, Omd, Relch, Nlgn1, Czib, Trim45, Lrp2, Nup85, B930094E09Rik, Pkig, Vps4b, Ppp1cb, Osbp, Dcaf12, Defb9, Faf1, Hyal1, Med13, Gid8, Echdc2, Bdnf, Matn2,
Vasn, Atp6v1g2, Psmc4, Tmem209, Psme1, Or10ag59, Rhbdd3, Numb, Htr2b, Atp1b1, Lhx4, Rtcb, Topbp1, Hps1, Cttn, Rpl23a, Sqle, Csn1s2b, Zkscan6, Ino80d, Nhsl1, Slc20a1, Ndufa12, Mical2, Eif1ad7,
Or4c115, Cops3, Gpcpd1, Mpped1, Rgs8, Dppa2, Lamp1, Dennd2a, Zfp58, Dnah7c, Sgf29, H2ax, Kif1b, Fam107b, Fabp4, Bptf, Ap3m1, Dner, Hnrnpr, Fam193a, Oxr1, Grin3b, Slit2, Adam3, Tgif1,
Lmna, H2bc7, Eif4a3, Prmt6, Slc7a7, Chpf2, Rbsn, Nhp2, 2610028H24Rik, Nek11, Stxbp5, Pcdhga1, Set, Kcnc3, Mettl21a, Syne3, Zfp119a, Or10j2, Cop1, Rap1gap, Colgalt1, Atf7ip, Ctr9, Slc29a1, Kctd9,
Slc41a2, Zfp239, Dnah11, Lpin2, Grcc10, Zc2hc1a, Trim17, Tmem92, 4930523C07Rik, Rev1, Fgl1, Rnf4, Zfp512, Pcgf3, Rnf181, Stn1, Rere, Ccdc47, Ccdc12, Fras1, Sult6b2, Or1f12, Nfya, Trp53bp1, Rmp64,
Pcdhgc3, Gnb1, Cnot1, Tmem167b, H2-K1, Ubxn2b, Gm11437, Or51f1d, Or51ah3, Zfp999, Krtap2-20, Ptprd, Zc3hc1, Pithd1, Zfp950, Atg13, H2ac13, Trim24, Myo3a, Zfp985, Hdac11, Amz2, Fam149a, Nicn1, Glmp,
Prex1, Pla2g4a, Surf6, Rgmb, Agpat4, Fndc7, Wipf3, Banp, Eral1, Hirip3, Usp1, Aadac, Sdad1, Shb, Pum2, Tspo, Acacb, Tg, Taok2, Map10, Prpf31, Atxn7l1, Inpp5f, Limch1, Muc13,
Iigp1, Nkx3-2, Nkapd1, Zfp120, Atp11a, Gtf2i, Suz12, Npm1, Ephx1, Or5d40, Grb10, Macf1, Arhgap24, Slx9, Pcdhga12, Kiaa1522, Lim2, Ankrd13d, Myh9, Tbc1d10b, Tma16, Eif2s2, Zfp959, Mms22l, Tfec,
Stard3nl, Tdpoz8, Tmprss11b, Nrsn1, Ntng1, Fam110b, Rnh1, Cpn1, Rpl3, Sncaip, Lvrn, Noto, Pja1, Ttc32, Gpr85, Lnx1, Marchf7, Lman2l, Psat1, Cdk12, Ube2e2, Traj30, Lnpk, Rpp38, Ccdc186,
Vwa5a, M1ap, Rps24, Ddx19b, Milr1, Cdkn3, Ccndbp1, Pdcd1, Agxt2, Cep57l1, Nfatc2ip, Pemt, Coa7, Fzd2, Rmdn3, Or12d13, Slc25a17, Ypel1, Shc1, Vcp, Kalrn, Pate1, Rbm25, Hpd, Ttc17,
St8sia3, Fundc1, R3hdm1, Edrf1, Kntc1, Mup5, Uvrag, Rraga, Tbx18, Lipc, Slpi, Eif3m, Vangl2, Rab6a, Cul5, Cfap44, Ttf1, Slc16a13, Runx2, Hsf2bp, Sebox, Fcho2, Poc5, N4bp1, Prdm10,
Ninl, Smim41, Usp48, Ccdc110, Sec14l5, Baat, Gm9758, Tas2r4, Or2aa1, Mindy3, Prmt2, Etv5, Tmcc2, Fam124b, Or2ag2b, Ca12, Or14j1, Harbi1, Dhtkd1, Zcchc3, Rbfox2, Cul3, P2ry12, Gins3, Mrtfb,
Mogat1, Abl2, Psmb1, Vamp4, Prlr, Tpgs2, Zpbp2, Lipt1, Or2h15, Zbtb4, Timcc, Vdr, Mtf2, Nudt1, Riok3, Atp5pd, Rpl28, Mapk14, Gm10717, Slc11a2, Chd6, Mthfd2, Atp5pb, Mtnd6, Pih1d1,
Thbs3, Sh2d1b1, Coq9, Lnx2, Aars1, Stk35, Ncoa6, 9130008F23Rik, Snai2, Ccdc152, Aass, Arhgap22, Pcdh15, Hspb8, Jmjd1c, Cdk9, Rps19, Cp, Ccnyl1, Tmco6, AA986860, Otud4, Ppm1h, Trbv17, Tspan15,
Or4c119, Brca1, Schip1, Ifnz, Scube3, Tyw5, Col24a1, Cox10, Chordc1, Ly6m, Meis3, Vmac, Adgrl2, Spag5, Gm10267, Tubb4b, Rap1a, Smim15, Pcnp, Tspan13, Hnrnpu, Ttll4, Ten1, Lrch2, Slc33a2,
Il1b, Fbxl6, Ythdf3, Zfp300, Bltp1, Ubap2l, Ctnnd1, Dcstamp, Dnajc30, Fcgbp, Ube3c, Gm29666, Ca3, Ranbp6, Kynu, Flacc1, Fxr2, Dhx8, Abcc10, Tyw1, Lrig1, Wdr4, Arhgef2, Ube2a, Cntn1,
Krtap3-2, Traf7, Csf3, Or12e9, Kantr, Umad1, Myo15b, Coq8b, Spink1, Optn, Or10ag54, Cenpt, Hif1an, Zfp37, Nub1, Tbc1d14, Chac1, Agrp, Ntm, Ncapg, Plk1, Uqcr10, Or2t47, Mtmr1, Aldh1b1,
Mospd3, Efhd1, Rnf135, Zmat5, Sag, Dhx30, Cr2, Cntnap5c, Dsn1, Cask, Ssh2, Proser1, D3Ertd751e, Dcp1b, Rhoa, P4htm, Hmmr, Pms1, Stk31, Drc1, BC147527, AF067061, Cyp4f16, Uxt, Tbc1d23,
Pced1a, Ubr2, Rbm4b, Gscdt, Pls1, Chrna9, Vav3, Galnt11, Mdh1, Fyn, Lrrc8d, Cyp4f37, Or5p66, Scara5, Myom1, Sos2, Pcdh18, Rad21, Lrrc4c, Ppara, Spire1, Tnf, Npsr1, Unc5c, Sik3,
Cfap410, Prss44, Paip2b, Ccdc88a, Ears2, Or1o11, Ppdpf, Styxl1, Mtrf1l, Or2av9, Por, Ddr2, Pcsk4, Ak4, Nabp2, Fiz1, Clec14a, Ccdc38, Tstd2, Tm9sf5, Mthfsl, Rab28, Zfp62, Pdcd2, Top2b,
Eif4g1, Lrrc36, Kctd3, Satb1, Kcnq5, Npw, Cbx6, Lamtor4, Ccdc122, Atp6v0a1, Gspt1, Vmn1r51, Stfa1, Zfp639, Zfp473, Rpl7a, Or5aq6, Lcn2, Hexim2, Slc12a6, Calcoco1, Bloc1s4, Psd3, Elmo2, Armc2,
H2-Q4, Rgs12, I0C0044D17Rik, Copg2, Laptm4a, Gm8113, Psmd5, Gpatch8, Tbc1d19, Oog4, 2410002F23Rik, Trim30b, Dspp, Atp6v0d2, Fkbp14, Galnt1, Agap3, Malsu1, Morn2, Brd8, Vmn1r89, Marcks, Chd1, Gmcl1, Camk2a,
Dclk1, Upp1, Slc5a8, Patj, Rnf5, Dusp23, Gm10722, Ndel1, Cnbp, Eif1ad10, Ripk1, Ssbp3, Or4p19, Oxnad1, Slc6a5, Mapkap1, Gsc, Mpdz, Or4c118, Snx25, Gm973, C030005K15Rik, Glo1, Ripor2, Hspb3,
Acvr1, Ppp1r15a, Mtfr1l, Pasd1, Tnks, Dsg1c, Adam32, Or1x6, Tep1, Afmid, Ap3d1, Cops5, Cfap97, As3mt, Afg2a, Tbc1d5, Or4a70, Mapkapk5, Dlg2, AB124611, Abcf3, Vps33a, Rbm15, Trib3, Clec2d,
Tmem163, H2-T23, Supt6, Slc9c1, Mtnd1, Tcte2, Mdga2, Serpinb9c, Esrp1, Asxl2, H2ac6, Lce3a, Rassf5, Clec10a, Arhgap12, Sdhaf2, Mast2, Neurod1, Eef1akmt1, Eef2k, Dynlt4, Lix1, Or2t6, Gnai2, Cep78,
Arrdc3, Stim2, Sec61b, Zfyve26, Abi1, Adgrg4, Fubp1, Apol6, Tex11, Snx10, Clip1, Pfkfb1, Xndc1, Dtwd1, Gm10945, Lrrc24, Ftl1, Dglucy, Lamc2, Eif4a2, Tfe3, Lrrc37, Otogl, Tmprss11e, Gprasp1,
Tspan12, Timeless, Ccdc141, Or8b3, Exd1, Ppp1r27, Odam, Stag3, Tbx3, Uspl1, Cdh17, Zfp595, Tmprss15, Pth2r, Jarid2, Sdf2l1, Plscr1l1, G2e3, Sptbn2, Patl2, Ipo4, 1700028K03Rik, Maea, Ksr1, Zfhx4,
Creld2, Ubn2, Ifih1, Chia1, Trav13d-4, Rpn2, Mmut, Kcnq3, Sgsm1, Cerkl, Snx3, Arid5b, Vrk3, Aasdhppt, Ubfd1, Or8g53, Pdgfra, Or51ab3, Zfp687, Adipor2, Fbxl20, Akr1a1, Cabcoco1, Polr2a, Nup205,
Cstf2, Stk39, Ints11, Mtss2, Scamp5, Hsp90ab1, Copb2, Osbpl9, Kdm5b, Spata24, Hmgn3, Lsamp, Med11, Or52n2c, Smn1, Ostm1, Dnm3, Nrdc, Phf21b, Hook1, Slc2a3, Arl5c, Kbtbd11, Paqr6, Fbxo10,
Ssxb13, Pigt, Supt5, Zbtb7b, Met, Smu1, Tnfaip3, Nxpe5, Cdc73, Fyco1, Ndufb7, Psmd11, Rab3gap2, Fam171b, Dhrs7b, Synpo2, H4c1, Tm9sf4, Ankrd16, Echs1, Bpifb4, Aip, Parvb, Cry2, Ice2,
Prl7b1, Hivep3, Otol1, Ppp4r3b, Scg2, Asxl1, Pcdhga2, Hint1, Uqcrq, Trbv2, Lats1, Pitpnb, P2rx2, Scamp3, Tmed9, Il34, Asf1b, Rdh11, Slc9a9, Tardbp, Ccdc3, Arhgef26, Faiml, Dnmbp, Ndufa11,
Ube2d3, Nemp2, Gm10750, Kifap3, Fam53b, Mob4, Gm11168, Skint2, Ssx2ip, Mtus1, Mtg2, Smtnl1, Msantd5f6, Dph2, Or4a27, Lmntd1, Bpgm, Pknox2, Brd2, Reg3d, Veph1, Map3k10, Bnipl, Tcf12, Sc5d,
Impg2, Tnfrsf19, Fam76a, Sntn, Popdc3, Twnk, Ccdc136, Gm42878, Cpd, Hcrtr1, Tcf4, Grhl2, Tex10, Zfp846, Grb14, Gm13043, Lpar1, Mier1, Hnf1b, Zfp869, Cep152, Tlr13, Rnf10, Wapl, Pde4dip,
Or51f1e, Col17a1, Zkscan5, Nexn, Brox, Inka2, Csn2, Ccdc112, Il1rl1, Or7e175, Dhx33, Abat, Zfp867, Ccng2, Sst, Zfp882, Jam2, Rif1, Mcmbp, Uba7, Enah, Ifit1bl2, Vill, RP23-233O1.1, Tmem11,
Msantd4, Snhg16, Pgap1, Psmc2, Timm22, Hells, Nrxn1, Mrpl48, P2rx3, Got2, Get4, Mfge8, Usp8, Arhgap18, Plekha6, Tceanc2, Plod1, Nfkbil1, Tcta, Foxp1, Bcl2l15, Lsm14a, Ubc, Gtf2ird2, Rhof,
Mef2c, Pabpn1, Gzmg, Or14j3, Rbbp4, Spout1, Zfp617, C87499, Pcdhga8, Dxo, Prl8a9, Ift70b, Dstn, Fam90a1a, H2ac11, Trav3-4, Phactr1, Zfp352, Glcci1, Ginm1, Selenos, Gm11084, Cdk15, Gatd1, Dop1b,
Tmem158, Zswim3, Rit1, Scmh1, Grk3, Cept1, Slc35b4, Tapbp, Rapgef3, Polr2d, Hnrnpl, Nf1, Hmx3, Ganc, Pid1, Tspyl1, Plaat3, Pramel23, Gemin7, Nmbr, Cnih4, Trpv2, Or7a39, Slc22a19, Ttc13,
Sirpa, Ppp2r1a, Or5k17, Myo6, Rnf43, Irf5, Ankrd42, Dux, Nsd3, Sec24b, Ccl7, Reps2, Pramel6, Dmrtc1a, Bcl2l13, Nsun3, Mbd4, Pramel48, Samd8, Trpc4, Spdl1, Lasp1, Dhrs11, Fbxo28, Greb1l,
Syt12, Rbpj, Pcdhb19, Ccdc89, Crct1, Atp1b3, Ppp2r3a, Meis2, Eomes, Sspo, Gzme, Dnajb5, Napg, Brf2, Casq2, Colec10, Slc25a24, Ddhd2, Zfp536, Mmab, Cdk4, C1galt1, Atat1, Gria1, Robo3,
Ms4a5, Rabl3, Acsl3, Usp3, Aldoc, Borcs6, Or5b21, Sccpdh, Hspb6, Hdac1, Pdx1, Ttc39c, Blmh, Tmem62, R3hcc1l, Mc2r, Chek1, Arsb, Sun1, Ppa2, Xpo7, Adamtsl1, Adad1, Dtx3l, Abra,
Smad2, Acsl1, BC024978, Usp17lb, Smchd1, Cryz, Slc6a13, Baz2b, H2ac25, Ipmk, Mcoln3, Tln2, Or5w18, Tll1, Rpl3l, Zfp825, Fam3b, Lat2, Nup210, Pign, Pheta1, Abtb3, Nr2c2, Vmn1r13, Mbtps2,
Ntaq1, Rfc4, Trgj2, Serpinc1, Serinc4, Rb1, Gna12, Or2h2b, Col4a3, Tsen2, Potefam1, Cyp3a59, Chd7, Trpm8, Ddx55, Fam170a, Prpsap1, Sh2d3c, Adamts2, Ftdc2, Stk25, Trmt10b, Yipf7, Fhip1b, Gm4792,
Arhgap21, Usp10, Bola2, 4930469K13Rik, Or10j3, Kars1, Abca4, Rxrg, Csgalnact2, Gm17332, Arl4c, Lins1, Med24, Gpx3, Gtsf2, Vmn1r180, Ndfip1, Crx, Coq10b, Cpeb2, Erg, Lct, Or8c17, Pabpc2, Aurka,
Smg9, Psmb4, Kprp, Arpc5l, Rad51b, Lamp3, Cox7b, Ttc8, 4930583I09Rik, Rnf7l, Cyp2j12, Exosc10, Morf4l2, Ppm1f, Atf1, Arhgap31, Acyp1, Gm10715, Rps28, Gm15217, Dennd4c, Apbb2, Rnf13, Crem, Or8b35,
Ezh2, Gatad2b, Lgals8, Qsox2, Zfp706, Cnnm3, Cpe, Dpy19l3, Flnc, Hspa1b, Polr3b, H2ac4, Acbd5, Tia1, Aldh16a1, Ifitm7, Lsg1, Tcstv2b, Rslcan18, Kdm4b, Elf3, Rpl21, Gpr137c, Apc2, Plekhj1,
Tspan1, Cnst, Trafd1, Pafah1b2, Tenm3, Pip5kl1, Ifrd2, Cfap126, Tesmin, Dhps, Foxq1, Zbtb22, Hibch, Rptor, Snx24, Ap3m2, Klf7, Mtnd5, Ltb4r1, Or8b46, Pcmtd1, Or51b6b, Api5, Or7g17, Trim3,
Or5t9, Srebf1, Hsd17b4, Zfp236, Dnah9, Hspa8, Tbcd, Rida, Igkv9-123, Top2a, Senp1, Ifit1bl1, Rnpep, Or6z3, Haao, Serhl, Rasd1, Rab11fip3, Gata3os, Mef2d, Slc60a1, Smr2l, Unc5b, Hspe1, Tmem17,
Eps15, Zcchc4, Haus2, Or56a3, Csnk2a2ip, Mfap3, Ctxn2, Rcan2, Gpr141, Adgrl1, Mrtfa, Ift122, Bud13, Drc8, Shf, Atf2, Trim69, Sntb2, Snrpd1, Eno2, Angpt2, Oit3, Herc1, Lrrc57, Hsph1,
Traj27, H2ac7, Dis3l2, Slfn4, Tecpr1, Tom1l1, Ctps2, Pdap1, Ptpn4, H1f1, Magec2, Accs, Tmem131l, Ftl1-ps1, Sync, Limk2, Nanp, Mbd3, Irag2, Lin54, Gm15013, Nap1l4, Trim52, Or10ab5, Rmc1,
Ston2, Taar6, Glmn, Gtf2a1, Usp21, Kctd20, Nebl, Trnau1ap, Uck2, Napa, Med25, Fkbpl, Apbb1ip, Tmem183a, Tex16, Ermn, Ssr2, Prrc2c, Ebf1, Cdc45, Tcerg1, Med7, Vmn1r5, Ngdn, Uba2,
Pold3, Adcy9, Ciapin1, Gm11037, Prkag1, Dnajc11, Thrap3, Prkg1, Csn1s1, H3c1, Sec14l1, Art3, Btn2a2, Gm16503, Styx, Ppie, Stx4a, Bcl7b, Sfi1, Amotl2, Slc10a6, Arf3, Or51b6, Mfn1, Ints8,
Gtf3c5, Kif20a, Ermap, Tmsb15b2, Pgs1, Abcc5, Or1e30, Or10al6, Txnrd1, Or2r3, Gm6020, Rfx8, Fastkd3, Gm28168, Slc41a3, Ehmt1, Dcun1d2, 2200002D01Rik, Entrep3, Arih1, Mcf2, Phldb1, Smarca5, Ugt1a1, Or10al7,
Ifna14, Gpr137, Gm17349, Gabra4, Spmip9, Fmo1, Ak5, Ano8, Slc16a6, Znhit3, Cep41, Rwdd2a, Rev3l, Ablim2, Dcun1d1, Tnc, Txk, Myog, Syt3, Cstf1, Scoc, Rasl11a, Tbc1d31, Gsto2, Gm1123,
Siglec5, Taf13, Crip2, H2-Eb2, Timm29, Riok2, Zscan4d, Acox1, Wnk1, Cox11, Shcbp1l, Hoxc13, Poc1b, Gm12117, Hmgb1, Tha1, Kat6b, Phkb, Tcp11l2, Or5w17, Ttll11, Spred3, Cfap97d2, Ciao2a, 2200002J24Rik,
Sgcb, Abhd3, Sema6d, Hs3st1, Dnah14, Itprid2, Mphosph9, Amy1, Med12l, Dact3, Sel1l, Sbds, Tmsb15l, Slamf6, Tmbim7, Itgb7, Sec23ip, Adamts3, Slc35e2, Igkv12-89, St7l, Slc1a5, Rex2, Gjb6, Fto,
Eif5b, Or52ad1, Cryzl2, Caprin1, H2ac21, Cd53, Ddx19a, Pde1c, Trbv20, Pml, Ints5, Acadsb, Kcnab1, Spry4, Senp5, Wiz, Hdc, Fbxl5, Thoc1, Zfp943, Mlxip, H2bc4, Pik3r4, Hoxa1, Zfyve27,
4930447C04Rik, Msh4, Prrc2a, Arhgap6, Tmcc3, Melk, Dnajc5b, Relt, Or6c69b, Ncald, Rbm19, Pcsk7, Zscan4f, Pbx3, Prex2, Srsf4, Aste1, Scamp2, Zkscan1, Stk11, Gpank1, Or9i2, Prpf39, Ush2a, H2-M3,
Zfp960, Ppargc1a, Smad3, Apba1, Il1f10, Hacl2, Atr, Tmem255b, Odf2l, Capns1, Clec16a, Hydin, Syt1, Bnc2, Bag1, Xab2, Ldlrad3, Pnisr, Srsf1, H2ac8, Acaa1a, Gpr68, Seh1l, Rara, Cox7c,
Coro2b, Krt20, Cd1d2, Cfap251, Acot8, Ech1, Rd3, Zfp326, Zswim8, Timp3, Guca1a, Zfp990, Mkrn2os, Atp11b, Pclo, H3c2, Cobll1, Or5m11b, Pmaip1, Gm10718, Fcgr1, H2ac18, Ankrd17, Camk2d, Aldh1a2,
Rtca, Prmt7, Pcmtd2, Or5b12, Tdrd6, Smyd1, Zscan4e, Cit, Prkag2, Nps, Tafa3, Csnk2b, Nupr1, Dpf2, Slain1, Hmgb2, Pet117, Ctsm, Atad5, Lzts2, Lrrc42, Inip, Gnai3, Fndc3a, Mplkip,
Dek, Thap12, Dctn6, Tprg1, Zc2hc1c, Lmbrd1, Arl6ip1, Efcab11, Col3a1, Pcx, Fam151a, Tubgcp4, Gtf2a2, Ndufa7, Fggy, Zpld1, Ezhip, Rnd1, Cldn15, Scarb1, D130052B06Rik, Dst, Snx27, Vmn1r181, Zfp958,
Arhgap26, Eddm13, Galnt3, Lzts1, Fhit, Hist1h2ap, Atrx, Mrpl13, Aatf, Armcx5, Txndc16, Hecw2, Ppp1r8, Camk2b, Tcstv1b, Slc44a5, Runx1t1, Hspa4, Mmp21, Trim44, Naa35, Eif1ad14, Inhca, Dbx1, Snrpa,
Or8b1c, Th, Gm4841, Socs6, Fgfr2, Akap11, Piezo1, Yy2, Kat6a, Gls, Dkc1, Igf2r, Nudt19, Scn2a, Pskh1, Gm10801, Tmsb15b1, Ccdc170, Pramel31, Deup1, Lrp10, Dusp14, Pecam1, Ncf2, Spopfm1,
Rnf216, Defb34, Clec12a, Arnt, Cfdp1, Anp32a, Ensa, Nr1h3, Rap1b, Myt1, Adamtsl5, Lmo7, Kdsr, Akr1c14, Kat14, Bbs5, Hgd, Ppp1r12c, Or56b1b, Ankrd22, Sfxn5, Cyb5r3, Poli, Zfp524, Mpzl3,
Gm14325, Terf2ip, Ssxb8, Cela2a, Hspa1a, Dab1, Grxcr2, Peds1, Tnk2, Aqr, Prmt5, Ipo13, Cyp4x1, Homer1, Frrs1, Ints13, Txndc9, Secisbp2l, Ctdspl2, Ift81, Pdzrn4, Twf2, Otud5, Rufy1, Dapp1,
Grid2, Gcc2, Ssr3, Ufd1, Adap2, Lrcol1, Parg, Osbpl3, Fam114a2, Vim, Acaca, Idh1, Nipa2, Chrna1, Pcmt1, Vps50, Rsrc2, Trpm7, Or6b2b, Ndst3, Fam222b, Cltc, Sult1b1, Rfxap, Atp7a,
Rab11a, Ptges2, H3-3a, Rfpl4, Qsox1, Cibar1, Rgs1, Arhgef3, Cdca2, Kif7, Katnal1, Gsk3b, Psmf1, Fbxo15, Pacsin3, Plac8, Clcn3, Tns1, Or8k3b, Diablo, Lgi4, Rab3c, Mgat1, Nnt, Fubp3,
Sf1, Sh3d19, Thsd7a, Cep85, Tmem132c, Rpe65, Bcas3, Myo1c, Pinlyp, Dcbld1, Psap, Tmem109, Ahrr, Nudt3, Trmt5, Has2, Bend6, Zfp11, Dock2, Lrtm3, Pigb, 4930513O06Rik, Pxmp4, Sae1, Zfp91,
Pex1, Macrod2, Dlc1, Krtap1-5, H2bc9, Ppp2r5d, Krtap15-1, Scamp1, Or4x6, Mrpl2, Tnks2, Arhgap29, Fzr1, Or5al1, Cma2, Wdpcp, Gm10644, Zbtb11, Atp5pf, Nomo1, Abca8a, Gosr2, Dcxr, Spaca5, Tdp1,
Alg12, Cavin1, Klrc1, Gpkow, Cdc40, Cracd, Mcts2, Arhgap40, Klhdc8b, Azi2, Hspa1l, Mtbp, Ergic2, Cdk14, Gm10720, Tex30, Ctc1, Ehbp1, Csf1, Trmt13, Agpat1, Pdp2, Slc52a2, Wrap53, Znrf1,
Dgcr6, Thsd7b, Phf14, Loxhd1, Chrdl1, Tmem19, Il31, Usp32, Bola1, Ppp1r15b, Cxcr4, Abracl, Sec22c, Gm21060, Mrm2, Sez6, Uap1, Cep95, Aloxe3, Dapk3, Endov, Sesn3, Carmil1, Lrrc43, Tet2,
Tcstv3, Tesl1, Kif14, Eif1ad11, Mob1a, Robo2, Smug1, Ift74, Fhl5, Ofd1, Tbpl1, Igfbp2, Ifitm2, Add1, Zmiz1, Lmo4, Dll3, Zfp719, Cd302, Or5bh3, Clta, Zfp1000, Axin2, Cers5, Mapk6,
Uhrf1, Nrde2, Tmx2, Nol12, Smarcd2, Hps5, Lrrc18, Or9k2, Slc40a1, Larp1b, Clec4d, Tpd52l1, Nrbf2, 1700109H08Rik, Slc15a2, Ifi27, Plec, Sgcd, Arhgef6, Zfand1, Dbr1, Tcstv2c, Eif4e2, Sp1, Gpr87,
Swi5, Ptpn12, Bahcc1, Slc25a46, Leng8, Mdh2, Rpl5, Or1r1, Mt-Cyb, Dagla, Arl2bp, Slc6a8, Tamm41, Akap4, Tor3a, Septin11, Cdc20, Nbr1, Ufl1, Lin9, Ccser2, Rbbp6, Llgl1, Jade1, Kdm8,
Dab2, Celf6, Or4a2, H1f3, Tcirg1, Snurf, Ttll1, Mtco1, Limk1, Sox6, E130116L18Rik, Rangap1, Ankfy1, Plaur, Muc21, Tlnrd1, Pbp2, Ddit4l, Rdm1, Edil3, Pramel11, Tsr1, Saxo5, Itgb6, Il33,
Cfhr4, Frem1, Spopfm2, Fbxw21, Plekha7, Hmga1, Mtif3, Pyurf, Radil, Or8k32, Crmp1, Cpne4, Kiaa0100, Htr1d, Pfas, Ankrd13c, Plscr2, Qrich1, Gpm6a, Klhl20, Map1s, Spc24, Or10ab4, Kpna6, Ggt5,
Gtf3c6, Mideas, Or13ae2, Gnaq, Phip, Gzmc, Vmn1r171, Oard1, Gfm2, Gdi1, Spring1, Mid1, Fcsk, Vdac2, Or1ad6, Srp72, Cry1, Rrp12, Clk1, Phb1, Tmprss11f, Mycbp2, Mif, Uggt1, Bicd1,
Arpp19, Luc7l, Or8b1, Ireb2, Vps8, Dolk, Naa80, Rps21, Ift80, Ucp2, Mycbp, Zfp426, Ccdc117, Cdkl5, Avl9, Tcaim, Epb41l3, Zfp663, Slc8b1, Rtl8b, Epb41, Slc71a2, Ggh, Col6a3, Tspyl4,
Dpys, Chp1, Stxbp3, Tmem59, Dnaja2, Mitf, Mzt2, Lhfpl6, Ece1, Casp8, Fcf1, Mtif2, Tc2n, Mtx2, Krtap21-1, Aco1, Lamtor3, Cul4b, Cap1, Sema3a, Zfp932, Or1x2, Igkv12-44, Scfd2, Arf4,
Arap2, Rhpn2, Bach2, Greb1, Pcp2, Gm14399, Bicdl1, Aimp1, Setx, Bri3bp, Rasa2, Zzz3, Nr1h2, Gm10113, Stard13, Chrna6, Zfp26, Ank3, Tas2r125, Nrbp1, Fcrlb, Xrn2, Serpinf1, Etnk1, Wfdc16,
Snx1, Chchd2l2, Hypk, Clec4a2, Bub1b, Jak1, Tnfrsf9, Adamtsl4, Serpina7, Cflar, Cd14, Ubap1l, Naalad2, Pcolce, Ing5, Zfp672, Pebp1, Strn, Magea10, Ei24, Wdr17, St13, Zscan4b, Taf6, N4bp2,
Aff4, Mical1, Or10g7, Gdi2, Or2a14, Spo11, Ddx31, Rxfp1, Upk3a, Naa30, Wasf1, Mdn1, Kcnk5, Oscp1, Pramel24, Tph1, Aebp2, Dnajb4, Eif2ak3, Rcn1, Bcas1, Sugp2, Eif2b3, Thoc6, Fitm1,
Fam98b, Pla2g7, Eef1e1, Dab2ip, Or8g37
